ohtahara syndrome
Homo sapiens, Harmonizome dataset DISEASES Text-mining Gene-Disease Association Evidence Scores

A neonatoal period electroclinical syndrome that is characterized by tonic spasms and partial seizures. (Human Disease Ontology, DOID_0050709)

Set type: disease
Association: gene-disease associations from automated text-mining of biomedical literature
Measurement: association by text-mining

Genes (29):
STXBP1, SLC25A22, CSNK1G1, PIGQ, KCNQ2, ARX, SPTAN1, MAGI2, SCN2A, KCNT1, CDKL5, PNKP, ALDH7A1, PNPO, PCDH19, TOR1A, KCNQ3, SCN1A, SCN1B, CASK, BTD, CYLD, SCN8A, STX1A, POMC,
ERBB4, MNX1, CAMP, PIGA
